IRF2BP2
Homo sapiens, Harmonizome dataset Pathway Commons Protein-Protein Interactions

interferon regulatory factor 2 binding protein 2. This gene encodes an interferon regulatory factor-2 (IRF2) binding protein that interacts with the C-terminal transcriptional repression domain of IRF2. Alternative splicing results in multiple transcript variants encoding distinct isoforms. [provided by RefSeq, Jul 2008] (NCBI Entrez Gene Database, 359948)

Link: http://www.ncbi.nlm.nih.gov/gene/359948
Set type: interacting protein
Association: protein-protein associations from low-throughput or high-throughput protein-protein interaction data
Measurement: association by data aggregation

Genes (23):
RBM39, GANAB, SH3KBP1, CUTC, ELAVL1, UBC, NFATC2, IRF2BP1, IRF2BPL, ATG7, HCFC2, FOXK1, SUMO2, PPP3CB, PPP3CA, DEK, FOXK2, IRF2, SUMO1, AP5Z1, HCFC1, NRF1, VGLL4
